Organism: Schizosaccharomyces pombe
Source: PomBase single-locus phenotype annotations

Genes whose perturbation gives this phenotype (2):
- clr6 (class 1 histone deacetylase Clr6): clr6-1 (amino_acid_mutation, Not assayed or wild type, Western blot assay) PMID:31262821
- tel2 (TTT co-chaperone complex LRR repeat subunit Tel2): tel2+ (wild_type, Knockdown, Western blot assay) PMID:17189249

Phenotype: increased protein phosphorylation during cellular response to DNA damage
A cellular process phenotype observed in the vegetative growth phase of the life cycle in which the phosphorylation of one or more specific proteins, or of specific protein sites, occurs to a greater extent than normal during a cellular response to a DNA damage stimulus.
Identifier: FYPO:0002095
Synonyms: increased protein phosphorylation during cellular response to DNA damage during vegetative growth; increased protein phosphorylation during response to DNA damage stimulus
Parent terms: is a increased protein phosphorylation during vegetative growth
